Organism: Homo sapiens
Source: ChEA3 tissue library, circulatory
Content: genes co-expressed with the factor in samples of this tissue

Co-expressed genes (300):
ZNF792, USP22, DOCK1, RELL1, ARHGEF28, ZBED1, AC093724.2, CTNNA1, FAT4, PRKCH, FLNB, LY75-CD302, CDCA4P4, BCR, AC092835.2, THSD7A, UVRAG, SPTAN1, CADPS2, PPP1R16B, SPECC1L, DIDO1, PTPRB, AC073109.2, CTBP2P8,
EIF4B, SNRK, SPTBN2, DOCK9, MECOM, RP11-47G11.2, RP11-390P2.2, CDYL2, AC109631.1, GUCD1, PPP1R26P1, ARFGEF2, DHX8, FBXO21, CDCA4P1, DOCK4, UTRN, TGIF2P1, WDR11, KRT18P31, NCOA4, GPR161, TNRC18P1, YEATS2, KHNYN,
CLPB, PPP1R1AP1, STX6, MMRN2, NOTCH1, EXOC2, RP11-46A10.6, C20orf204, CNTNAP3P2, PTK2, CLTC, POGLUT2P1, CRK, KDM3B, NUTF2P5, EPHB4, MTMR4, RP11-106E7.1, RHOBTB1, MOV10L1, RBM17P3, PPP4R1, CAMSAP1, GDI2, TBC1D16,
RP11-331F4.4, RP11-677M14.6, ZNF79, CYP26C1, AC130709.1, TNPO1, ZNF521, ZNF74, RGS3, ATP6V1A, RBM17P2, RPL7L1P12, FLNA, AFAP1L1, CCNG1, MID2, DYNC1H1, ITPR2, CERK, ZNF71, HECTD1, ACVRL1, POLG, FBH1, ANO2,
CUL9, RP11-43P8.2, AC009014.3, GTF3C1, KLHL11, LDHAL6B, ZNF436, BLTP2, ARRB1, ZNF627, EPB41L5, HERC1, SMCR8, ZSCAN20, RP11-383J24.2, LAMA4, CDC42BPA, WASHC4, LRIG3, SPTBN1, PIK3R4, RP11-345I18.1, RP11-460B17.1, TBC1D9, RP5-979D14.1,
CYFIP1, RP11-274E6.1, TAOK2, FOCAD, TRIO, GOLGA3, NSD1, POFUT4, RNF144B, IMPG1, VPS51, SMG1P6, RPN1, CHD4, RP11-598P20.3, PUM1, MYO5A, CNTNAP3, MTOR, MAP3K3, LAMB1, SH3TC1, RP11-631M21.7, HIP1R, GLCE,
LSM11, FNBP1L, BACE2, CHD8, ZNF112, PCDH1, RHOB, ZNF805, TEK, NUP133, CASTOR2, RP11-521A24.1, RBM15B, CDH5, PREX2, RP11-57B24.2, TLE1, GID8, AC104650.1, ZFYVE9, RP11-460N11.2, RASSF2, UNC13B, GAPDHP59, INTS4,
HEATR5B, HERC2, ST6GALNAC3, FES, FLII, CHST15, NBAS, TIE1, CDK17, RP11-357G3.1, ANKRD50, CRIM1, MFAP3, CEACAM16, CLCN4, THSD1, BMP6, TGFBRAP1, POGK, AC096949.1, KRT8P29, CALCRL, SAMD11P1, NDUFB4P2, NUMA1,
ZNF518B, MYO1D, CSDE1, EXOC4, CUBN, DCHS1, EML1, FBXO38, ARMC5, ESYT1, RP11-403D15.1, RP11-98J23.2, EHD4, N4BP3, AC012314.19, EEF2, NFU1P2, CYP2T1P, ZNF702P, STRIP1, PPM1F, PPP1R26, CTD-2522E6.4, CDC42BPB, FBXO28,
STAT5B, RP11-87O11.1, MED23, ME3, SHE, PHB1P2, RP11-745A24.1, DUSP6, CTNNB1, MPDZ, SETDB1, OR7E13P, ASB7, EPHA4, CNTNAP3B, RP11-57K17.1, EIF2A, MEGF10, SCARF1, DNAJC14, CYP51A1P3, GRAMD1C, KDM1A, H2BC21, PURG,
CDK13, PFKL, TNFRSF10B, KRT18P63, RAB3D, HOXD3, RP11-263C24.3, ZSCAN16, RP11-767L7.2, RP11-635N19.2, SACS, PIEZO2, ZNF646, MAPK1, PHB1P6, AGKP1, IPO11, FTH1P25, BTBD10, KIF13B, PLD1, PKN1, AC006499.5, RP11-181D18.4, AC108938.5,
RASIP1, AC073410.1, RP11-386I14.3, IMPG2, ZXDB, VIRMA, ITPRID2, AC007279.2, FRMD5, KDM4A, KDM5A, ZBTB39, AGPAT5, COPA, PRMT1P1, RP11-451F14.1, RP11-179D22.1, RP11-430C7.2, DIP2B, LRATD2, TYRO3P, FAM53B, NECAP2, AC006499.2, TECPR1

Transcription factor: ZXDA (zinc finger X-linked duplicated A)
